GO term: ubiquitin-like protein transferase activity
Species: Sus scrofa
Database: Gene Ontology annotations
Description: Catalysis of the transfer of a ubiquitin-like from one protein to another via the reaction X-ULP + Y = Y-ULP + X, where both X-ULP and Y-ULP are covalent linkages. ULP represents a ubiquitin-like protein.
Identifier: GO:0019787
Synonyms: small conjugating protein transferase activity
Parent terms: is a aminoacyltransferase activity; is a catalytic activity, acting on a protein
Child terms with annotated genes: ubiquitin-protein transferase activity (400); Atg12 transferase activity (2); NEDD8 transferase activity (9); SUMO transferase activity (19); ISG15 transferase activity (4); ubiquitin-like protein conjugating enzyme activity (41); ubiquitin-like protein ligase activity (355); UFM1 transferase activity (2)
Aspect: molecular function
Further genes annotated only to more specific terms: 418
Evidence codes: IEA electronic annotation

Genes annotated directly: enables, IEA (6):
ATG10, ATG3, RNF139, RNF14, UBE2L3, UBE2L6
